origin recognition complex
Candidozyma auris, Gene Ontology annotations

A multisubunit complex that is located at the replication origins of a chromosome.

Identifier: GO:0000808
Synonyms: ORC; origin of replication recognition complex
Parent terms: is a protein-containing complex; part of chromosome
Child terms with annotated genes: nuclear origin of replication recognition complex (2)
Aspect: cellular component
Evidence codes: IEA electronic annotation

Genes annotated directly: part of, IEA (4):
B9J08_001494, B9J08_001692, B9J08_003892, CJI97_001110

Further genes annotated to more specific terms (2):
- CJI97_002343
- CJI97_005437
